Supernumerary ribs
Homo sapiens, Human Phenotype Ontology gene annotations

The presence of more than 12 rib pairs.

Identifier: HP:0005815
Synonyms: Extra ribs
Parent terms: is a Abnormal rib morphology; is a Supernumerary bones of the axial skeleton
Child terms with annotated genes: Cervical ribs (13)

Genes with this phenotype in their diseases (18):
- ACTB (actin beta): Becker nevus syndrome (ORPHA:64755, occasional)
- AFF3 (ALF transcription elongation factor 3): KINSSHIP syndrome (OMIM:619297, 1/18)
- ANK1 (ankyrin 1): 8p11.2 deletion syndrome (ORPHA:251066, occasional)
- DOT1L (DOT1 like histone lysine methyltransferase): Nil-Deshwar neurodevelopmental syndrome (OMIM:621265, 1/4)
- GDF11 (growth differentiation factor 11): vertebral hypersegmentation and orofacial anomalies (OMIM:619122, 5/6)
- IKBKG (inhibitor of nuclear factor kappa B kinase regulatory subunit gamma): incontinentia pigmenti (OMIM:308300)
- KDM6B (lysine demethylase 6B): neurodevelopmental disorder with coarse facies and mild distal skeletal abnormalities (OMIM:618505, 1/1)
- MAF (MAF bZIP transcription factor): Aymé-Gripp syndrome (ORPHA:1272, occasional)
- MTX2 (metaxin 2): mandibuloacral dysplasia progeroid syndrome (OMIM:619127, 1/7)
- NIPBL (NIPBL cohesin loading factor): Cornelia de Lange syndrome 1 (OMIM:122470)
- PAX3 (paired box 3): Waardenburg syndrome type 1 (OMIM:193500)
- PTCH1 (patched 1): basal cell nevus syndrome 1 (OMIM:109400)
- RPS26 (ribosomal protein S26): Diamond-Blackfan anemia 10 (OMIM:613309, 1/4)
- SIX6 (SIX homeobox 6): anophthalmia/microphthalmia-esophageal atresia syndrome (OMIM:206900)
- SKI (SKI proto-oncogene): Shprintzen-Goldberg syndrome (OMIM:182212, 5/37)
- SOX2 (SRY-box transcription factor 2): anophthalmia/microphthalmia-esophageal atresia syndrome (OMIM:206900)
- TBX6 (T-box transcription factor 6): spondylocostal dysostosis 5 (OMIM:122600)
- TGFBR1 (transforming growth factor beta receptor 1): Loeys-Dietz syndrome 1 (OMIM:609192, 1/1)

Further genes annotated to more specific terms (11):
GPC3 PUF60 SON GATA6 ANKRD11 RUNX2 IFT57 PDGFRB SF3B2 SF3B4 RBM8A
